renal
Homo sapiens, Harmonizome dataset Phosphosite Textmining Biological Term Annotations

Set type: biological term
Association: protein-biological term associations by occurrence of biological term in abstracts of publications describing phosphosite on protein
Measurement: association by text-mining

Genes (111):
KCNN4, CARD9, ABL1, NPHP1, KSR1, RPS6KB1, NHERF1, H2BC3, CASR, IRS1, CLDN7, AKT1, ATP1A1, GSK3B, SLC9A3, NOS2, PDPK1, UBTF, TBXA2R, KCNJ13, SLC6A12, ILK, JUN, SLC12A3, WWTR1,
EIF4EBP1, CFL1, HNRNPK, VDR, ELAVL1, GDPD5, PPP1R14A, OXSR1, AQP2, STK39, EGFR, PRKAA1, TGFBR2, SCNN1B, PKD2, CDKN1B, CA9, KCNJ1, SLC14A2, PTK2, GLIS2, GSK3A, NOS1, NFAT5, H3C14,
TSC2, PPARGC1A, HAVCR2, RACK1, EPHB2, MAPK3, CUX1, ELK1, FOXO1, LIMK2, SGK1, PXN, LIMK1, SMAD2, DGKA, CACNA1H, NOS3, RPS6, APPL1, PTK2B, SPTAN1, WNK4, SRC, MET, ADD1,
CREB1, CTTN, SMAD3, FLCN, LRP1, PKD1, STAT3, PRKCD, RB1, SLC12A2, SLK, CUL5, ATF2, TRPM6, ADD3, MAPK8, SLC4A1, MDM2, INSR, MAPK14, KCNJ10, H2AX, CTNNB1, HSPB1, SLC12A1,
VHL, PPP1R12A, H3C1, TFEB, TP53, KDR, TRPV5, SHC1, SLC9A1, MAPK1, NEDD4L
